Organism: Homo sapiens
Source: Rat Genome Database disease ontology annotations
Evidence codes: EXP inferred from experiment; IAGP association of genotype and phenotype; IEP expression pattern; IMP mutant phenotype

Genes annotated directly (15):
- BAP1 (BRCA1 associated deubiquitinase 1): EXP from CTD PMID:25231345
- POLG (DNA polymerase gamma, catalytic subunit): IAGP from ClinVar PMID:21880868
- TYMS (thymidylate synthetase): EXP from CTD PMID:18281538
- SSTR3 (somatostatin receptor 3): EXP from CTD PMID:17625444
- CALR (calreticulin): exacerbates, IMP PMID:16293970
- SSTR1 (somatostatin receptor 1): EXP from CTD PMID:17625444
- BRAF (B-Raf proto-oncogene, serine/threonine kinase): EXP from CTD PMID:17341847
- SSTR2 (somatostatin receptor 2): EXP from CTD PMID:17625444
- DAXX (death domain associated protein): EXP from CTD PMID:21252315 | severity, IEP PMID:23954140
- CDKN1B (cyclin dependent kinase inhibitor 1B): EXP from CTD PMID:24185511; IAGP from ClinVar
- PTHLH (parathyroid hormone like hormone): EXP from CTD PMID:17625444
- MEN1 (menin 1): EXP from CTD PMID:21252315
- ATRX (ATRX chromatin remodeler): EXP from CTD PMID:21252315
- SDHA (succinate dehydrogenase complex flavoprotein subunit A): IAGP from ClinVar PMID:28492532
- CHEK2 (checkpoint kinase 2): IAGP from ClinVar PMID:10617473

Further genes annotated to more specific terms (160):
SST, PTPRC, MIR487B, CIITA, MIR146A, KMT2A, SERPINA1, MGMT, NOTCH2, MIR511, PBRM1, IKZF1, ACVR1B, PLSCR4, MIR136, NDRG1, MYCL, PIK3R1, PALB2, MIR127, CXCR4, MYC, RUNX3, PGF, HSPA1B,
SATB2, MIR938, CREB5, MIR222, KHSRP, MIR10A, LAMA3, MIR370, MIR409, SMARCA4, IKZF3, GATA3, RUNX1T1, BCL2, RARB, CNTNAP2, RIMS2, IL10, DIP2C, FGFR3, CDYL, LAMB3, RAD52, MIR34C, TMEM132D,
AVP, ALB, CHRNA5, CD68, CHRNA3, IFNA1, APOC3, NAP1L1, COL4A2, CYP24A1, HBB, IGF1R, MIR154, LYRM9, EGFR, SPA17, GFI1, FAT1, SERPINA10, GRIK3, TGFBR2, RICTOR, EP300, RB1, KIT,
SOX2, CDK6, POU2F2, PMP22, LAMC2, SYT13, EOMES, CSF1R, HPGD, BRCA2, AXIN2, APOA1, TP73, E2F1, MTOR, RASSF8, CKB, MIR369, NTRK1, CCND1, MIR155, TP53, ARID1A, ADCY1, TRPA1,
ITGB1, CD53, MIR432, ERRFI1, MIR34B, INSM1, CREBBP, COL4A3, GRM8, ID2, DMD, COL22A1, RET, SKP2, MIR302D, MTHFR, ELAVL2, BCLAF1, DNMT3B, FOXA1, ZDBF2, KDM6A, CSF3, REG1A, ESR2,
BTC, GRP, PTEN, MUC3A, PTK2, CUX1, MIR30A, CDK4, MAX, SLC2A2, PCSK1, ASCL1, KMT2D, MIR193A, PRLR, SSTR4, MIR494, CHRNB4, SLIT2, ENO2, EEF2, MIR410, XPO5, EPHA7, PTPRB,
TTR, CHRNA9, CD86, B2M, MIR224, IL2RB, MET, ATM, KIF21A, FGFR1

Disease: neuroendocrine tumor
An endocrine gland cancer that has material basis in neuroendocrine cells.
Identifier: DOID:169
Synonyms: neuroendocrine neoplasm; neuroendocrine tumors
Parent terms: is a endocrine gland cancer; is a neuroectodermal tumor
Child terms with annotated genes: small intestine carcinoid neuroendocrine tumor (8); islet cell tumor (20); neuroendocrine carcinoma (99); intestinal neuroendocrine benign tumor (1); gastrinoma (5); Gastro-Enteropancreatic Neuroendocrine Tumor (19); Carcinoid Tumor (32)
